Kinase: ABL1 (ABL proto-oncogene 1, non-receptor tyrosine kinase)
Species: Homo sapiens
Database: KEA3, GTEx.coexp library
Content: genes co-expressed with the kinase across GTEx samples

Co-expressed genes (299):
DIP2C, EFEMP2, TEAD3, ARHGEF26, SORBS1, DVL3, ACTG2, DCP1B, TRIM47, TSHZ3, PTBP2, ESYT2, OSBPL5, INPPL1, TMEM109, TNRC18, TUBB6, METTL24, LDLRAD2, ADAM33, FENDRR, PARVA, SPOP, ZKSCAN8, CAB39L,
FLNA, LMOD1, LRRN4CL, SYNM, TGFBR3, ZNF343, MPZL1, COMMD6, RAB34, A4GALT, BMPR1A, KITLG, KLHL23, CD81, SMARCE1, RAB23, LINC01278, HDAC7, SH3PXD2B, PDZRN3, MANBAL, DHX35, LAMA4, COL6A1, LZTS2,
MAFK, CTDSP2, ARHGEF17, SYDE2, PGM5, TEAD2, NME4, KANK2, PDZRN4, FBXL7, STON1, GJC1, DPT, JCAD, NEURL1B, TGFB1I1, VCL, SELENOM, ILK, ADH5, FOXP2, CSPG4, RAI2, SNX33, RAP1A,
TTC23, HIF3A, EBF4, SETD1B, PARD3B, EPHA7, HOXB2, TNFSF12, FGFR1, CLMP, TCF7L1, KCNMA1, PPP1R12B, PHETA2, ITGA5, ITGA1, SACK1D, TRMT61A, ADAMTS9-AS1, EVA1C, S1PR3, SAXO6, RNF217, SSC5D, KIF7,
NFATC4, DDR2, MARVELD1, TBC1D1, KCNQ4, LAMC1, FOXF1, CLIC4, FAT4, TMEM200B, YAP1, PRUNE2, DENND2B, SEPTIN10, PPP1R12A, SNTB2, FOXP1, MYLK, EML1, TACC1, STOM, TPCN2, CACNA1H, GLI2, ANGPTL1,
CCDC102A, F2RL2, SNX9, SPEG, SLMAP, UNC45A, PLA2G2C, CRTC3, FZD7, OSMR, MRGPRF, HOXA2, GOLPH3, ANTXR2, ATL3, HOXB4, FERMT2, MYADM, FAM20C, KCNMB1, GTF2A1L, SCMH1, STX2, DIXDC1, TLN1,
LRCH2, PDLIM4, BMP1, HAND2, IRAG1, EHD2, DES, SRSF4, GLI3, MYL9, ENAH, FBXL12, CCDC9B, SYDE1, TSPAN2, TTC28, PKIG, MID1, CRISPLD2, MAMDC2, MYH11, BAG2, MYO1C, CALD1, NID1,
NT5DC3, MRGPRF-AS1, ARL13B, ARHGEF25, RYK, RBPMS, CREB3L2, DPYSL3, LAMB2, PCSK7, LAYN, EVC2, BTC, DORIP1, CNN1, ATF4, THUMPD1, COL4A2, USP12, CORO1C, ARHGAP6, SRF, PRSS23, EMILIN1, RASSF3,
PACERR, FGF7, PHLDB2, EOGT, KLHL42, GLP2R, FBXL22, RRAS, WDR1, RTL8B, SLC12A4, COL15A1, NKX3-2, HOXB-AS3, LPP, SIX5, ACTN1, DCHS1, GPC4, LBR, GUCY1A1, KCTD10, DTWD1, ATP2B4, ROR2,
SENP6, STARD13, PALLD, LAMA5, MXRA7, RBMS1, NRP2, PTGFRN, MSRB3, AFAP1, AOC3, TULP3, TACR2, COL4A2-AS1, SLC4A7, SERTAD4-AS1, DAPK3, TES, PBX1, PTGIS, ARHGAP10, LATS2, HOXA3, CACNA1C, SEMA3E,
CRTAP, COL5A1, PDE5A, TOR1AIP1, ANO6, QRFP, FOXF2, HAND2-AS1, GPR21, SH3BGRL, FAM20B, STXBP4, ZNF219, AXL, PIEZO1, CCDC50, GEM, CSRP1, ATP8B2, PDLIM7, SETBP1, CAVIN1, STON1-GTF2A1L, MYL6, TNS1,
MEIS1, INAFM2, CC2D2A, TRIOBP, SEMA3C, BOC, HSPG2, HOXB3, SMTN, NSMCE4A, PPP1R12C, ADAMTS9-AS2, PLEKHO1, ISLR, JAM3, ZEB1, WWTR1, PRICKLE2, MYOCD, SEMA3A, UBE2Q2, COL6A2, LIMS2, BNC2
